Organism: Homo sapiens
Source: Probes & Drugs

Targets (7):
- MAPT (microtubule associated protein tau): biochemical pActivity 4.9
- NPC1 (NPC intracellular cholesterol transporter 1): biochemical pActivity 6.5
- PHKA2 (phosphorylase kinase regulatory subunit alpha 2): biochemical pActivity 4.8
- MAPK1 (mitogen-activated protein kinase 1): biochemical pActivity 5.2
- RAB9A (RAB9A, member RAS oncogene family): biochemical pActivity 6.25
- SMN1 (survival of motor neuron 1, telomeric): biochemical pActivity 5.6
- TP53 (tumor protein p53): biochemical pActivity 5.2

Compound: WAY-314849
